# TG(22:4(7Z,10Z,13Z,16Z)/14:1(9Z)/20:4(8Z,11Z,14Z,17Z))

Organism: Homo sapiens
Source: Harmonizome dataset HMDB Metabolites of Enzymes
Set type: metabolite
Association: protein-metabolite associations by manual literature curation
Measurement: association by literature curation

Genes (34):
PNLIPRP2 PNLIP CPT1A MOGAT2 APOA4 APOA1 PLB1 MOGAT1 LPL PNPLA4 SLC27A1 CETP MOGAT3 LIPG LIPF MGLL CPT2 CEL APOE MTTP P4HB LIPC CPT1B LIPA APOC3
CES1 LIPE CD36 DGAT2 APOB PNLIPRP1 DGAT1 APOA5 PNPLA3

Link: http://www.hmdb.ca/metabolites/HMDB54707
